Organism: Homo sapiens
Source: miEAA, GO Annotations indirect mature

microRNAs (11):
hsa-miR-100-5p, hsa-miR-148b-3p, hsa-miR-155-5p, hsa-miR-181a-5p, hsa-miR-335-5p, hsa-miR-4261, hsa-miR-484, hsa-miR-548av-3p, hsa-miR-548g-3p, hsa-miR-615-3p, hsa-miR-875-3p

microRNA set: regulation of response to oxidative stress (GO:1902882)
